Cell type: Trans colo, Intestine
Species: Mus musculus
Database: singleCellBase
Papers: Ascl2-Dependent Cell Dedifferentiation Drives Regeneration of Ablated Intestinal Stem Cells
Tissue: Intestine

Markers, PMID 32084390 (2):
- Bmi1 (Bmi1 proto-oncogene, polycomb ring finger)
- Clu (clusterin)
